Relations of Homo sapiens SCN9A in curated interaction databases, through Pathway Commons

SCN9A interacts with CALM1 (BIND) [PMID 12967988]; CALM2 (BIND) [PMID 12967988]; CALM3 (BIND) [PMID 12967988]; CRELD1 (BioGRID) [PMID 33961781]; NEURL4 (IntAct) [PMID 29426014]; TRIM37 (BioGRID) [PMID 32908313].